# AMP salvage

Organism: Pseudomonas aeruginosa PAO1
Source: Gene Ontology annotations
Aspect: biological process
Evidence codes: IBA biological aspect of ancestor; IEA electronic annotation

The chemical reactions and pathways resulting in the formation of adenosine monophosphate (AMP) from derivatives of it (either adenine, ADP or adenosine 3',5'-bisphosphate) without de novo synthesis.

Genes annotated directly (3):
- adk (adenylate kinase): involved in, IEA
- amn (AMP nucleosidase): involved in, IEA
- apt (adenine phosphoribosyltransferase): involved in, IBA; IEA

Identifier: GO:0044209
Synonyms: adenosine monophosphate salvage; AMP biosynthetic process via salvage pathway
Parent terms: is a AMP biosynthetic process; is a purine ribonucleotide salvage
